# NFIX (nuclear factor I X)

Organism: Homo sapiens
Source: ChEA3 tissue library, breast
Content: genes co-expressed with the factor in samples of this tissue

Co-expressed genes (300):
SELENON, MFGE8, WASF2, SKI, SOX10, ETV6, PRELP, TCF7L1, NFIC, WDTC1, ATN1, C1RL, CYB5R3, TCF7L2, CRYAB, DENND2B, SH3PXD2B, GPRC5B, MRAS, CDC42EP1, AHDC1, FXYD6, ZNF521, ARHGEF40, BOC,
MAML2, RERE, NFIB, ADGRA2, ZNF358, SYNM, SAMD4B, SORBS2, PNMA8B, SORBS3, CTIF, CYYR1, OSBPL1A, C1orf198, ITPKB, WNK2, NDRG2, SUN2, PLEKHA4, PML, PDZRN3, DCHS1, NCK2, ZBTB47, NOTCH3,
ZNF469, WWTR1, SOX9, ZFP36L1, SLIT3, ATF7, RGMA, ADAMTS5, ENG, NUCB1, ZDHHC1, ACTA2, CIC, PIP5K1C, LMOD1, TCN2, PLEKHG1, MYL9, LTBP3, CX3CL1, RAB11B, BET1L, VANGL2, SYNPO, CAVIN1,
RAB3IL1, FZD1, CREB3L2, MAP3K6, LYNX1, CBX7, A2M, ZC3H7B, FZD7, SMO, KIT, PMP22, WDR81, LRP1, DDR2, RBFOX2, LTBP4, AQP1, H6PD, TNS1, AL513122.2, TGFB1I1, PPP1R12B, FBLN2, C1R,
APBB1, FOXP4, RASIP1, MED12, ARHGAP31, PLEKHM2, HSPG2, NCOR2, MAP1S, PCDH18, CAMTA2, DAB2IP, MAP4, HECTD3, EFS, EFEMP2, DAAM2, RASL12, TRIOBP, BAHCC1, ACTG2, EHD2, ANGPTL2, HGSNAT, FMO2,
C1QTNF1, GNA11, RUSC2, TGFBR3, PLPP1, HDAC5, SERPING1, STAC2, ATP2B4, ZYX, AC255361.1, ECE1, SRCAP, SCN4B, NES, TNS2, LIMS2, ZNF532, ROPN1, CRTC3, ARHGEF25, KDR, MYH11, FOXJ2, DPYSL2,
COL6A1, ISM1, CD248, GNG7, PPARD, SIK2, ZCCHC24, MAP2K7, PCBP4, SLC27A1, MFAP4, TNXB, NISCH, SMARCA2, HAPLN3, DEPP1, TAB1, TAGLN, ISLR, WIZ, KANK1, B4GALT2, PDGFRB, CDH5, PADI2,
TMEM214, ITGA9, NTRK2, MCAM, ECRG4, SEMA3G, FBXO32, MYH9, ARHGEF10L, SIX5, PALD1, IRS2, ARHGEF17, ZNF865, GABRP, HIC1, KIAA1217, NRBP2, SSPN, TM4SF18, NAV2, TIMP2, ZFHX4, EPHB3, S100A1,
SCARA5, NUMBL, CYGB, VWF, KCTD12, HSPA12B, B3GNT9, PTPN23, PLD3, CPXM2, LPP, LZTS2, EPB41L2, MBNL2, ARHGEF6, LRRC41, ABL1, PLOD1, ZBTB20, ZBTB4, NPR2, ANKS1A, GLI3, BTBD2, MPDZ,
FES, CALD1, ARID5A, GSN, STAT3, COL4A2, EBF1, PPM1F, LRP3, CSPG4, PLAGL1, CD34, GFOD3P, SRRM1, COL6A2, PCDHGB7, SCAP, SPARCL1, RGL1, BARX2, HSPB6, KIAA1671, MLXIP, LAMB2, SRF,
AUTS2, COL15A1, CNTFR, TICAM1, OSR1, DIPK2B, TESK1, EMILIN1, CACHD1, ZSWIM4, SORBS1, BRD4, NRSN2, RPS6KA2, SFRP1, RBPMS, ACTN4, EN1, ARHGEF7, PLVAP, LTBP2, MRGPRF, SPTBN1, BHLHE41, HCFC1,
TBX15, EGR2, PALM, CLEC14A, EPAS1, ADAM33, NOTCH4, CDC42EP4, PNPLA2, TMEM8B, AK5, ADCY3, PLSCR4, VAMP2, HLF, ZMIZ2, AOC3, FNDC4, FAM171A1, NACAD, PHACTR4, MEGF8, EGR1, SPEN, ZNF853
